Phenotype: utricle
Species: Danio rerio
Database: ZFIN single-gene phenotypes, by affected structure or process
Description: Otolith organ comprised of the macula utricle and lapillus. The lagena is part of the pars superior. The utricle functions in the detection of movement.
Identifier: ZFA:0000700
Synonyms: utriculus
Parent terms: is a anatomical entity; is a multi-tissue structure; part of otolith organ; part of pars superior ear
Child terms with annotated genes: macula utricle (16); lapillus (20)
Aspect: zebrafish anatomy

Genes whose perturbation gives this phenotype (11):
- fgf3 (fibroblast growth factor 3): (lacks parts or has fewer parts of type hair cell) fgf3<t24152/t24152> ZDB-PUB-061020-10
- otog (otogelin): (lacks all parts of type lapillus) otog<vo66/vo66> ZDB-PUB-170324-10; (otolith formation arrested) otog<vo66/vo66> ZDB-PUB-170324-10; (otolith formation arrested) otog<sa10228/+>; otog<vo66/+> ZDB-PUB-170324-10; 3 more
- pax2a (paired box 2a): (lacks parts or has fewer parts of type hair cell) pax2a<tu29a/tu29a> ZDB-PUB-061020-10
- kif15 (kinesin family member 15): (hair cell decreased amount) s356tTg + MO2-kif15 ZDB-PUB-220405-11
- pax5 (paired box 5): (hair cell morphology) AB + MO1-pax5 + MO2-pax5 + MO3-pax5 + MO4-pax5 + MO5-pax5 ZDB-PUB-061020-10; (lacks parts or has fewer parts of type hair cell) AB + MO1-pax5 + MO2-pax5 + MO3-pax5 + MO4-pax5 + MO5-pax5 ZDB-PUB-061020-10
- tecta (tectorin alpha): (acellular anatomical structure physical object quality) tecta<tl20e/tl20e> ZDB-PUB-150312-3
- s1pr2 (sphingosine-1-phosphate receptor 2): (increased size) WT + MO1-s1pr2 ZDB-PUB-131122-15
- prps1a (phosphoribosyl pyrophosphate synthetase 1A): (otolith decreased area) AB + MO1-prps1a ZDB-PUB-190316-9
- phf8 (PHD finger protein 8): (hair cell decreased amount) s356tTg + MO1-phf8 ZDB-PUB-201218-4
- myo6a (myosin VIa): (decreased size) AB + MO3-myo6a ZDB-PUB-220326-5
- pgk1 (phosphoglycerate kinase 1): (hair cell decreased amount) pgk1<x40/x40>; s356tTg ZDB-PUB-200428-2

Further genes annotated to more specific terms (33):
abcb6a, atp2b1a, bbs2, cep290, chd7, cldn3c, cldn7a, cldn7b, coch, cod, cops5, dhx38, dla, dlx3b, emx2, ext2, gfi1ab, gjb8, hmx3a, mcp1, mib1, mir15a-1, mir18a, mko, nfe2,
peb, rbm24a, smo, sox10, sox2, ter, trmu, vdrb
